Gene list: gpsm1
Species: Homo sapiens
Database: Harmonizome dataset GeneRIF Biological Term Annotations
Description: G-protein signaling modulator 1. G-protein signaling modulators (GPSMs) play diverse functional roles through their interaction with G-protein subunits. This gene encodes a receptor-independent activator of G protein signaling, which is one of several factors that influence the basal activity of G-protein signaling systems. The protein contains seven tetratricopeptide repeats in its N-terminal half and four G-protein regulatory (GPR) motifs in its C-terminal half. Multiple alternatively spliced transcript variants encoding different isoforms have been found for this gene. [provided by RefSeq, Dec 2011] (NCBI Entrez Gene Database, 26086)
Set type: biological term
Association: gene-biological term associations from literature-supported statements describing functions of genes
Measurement: association by literature curation

Genes (2):
- GPSM1 (G protein signaling modulator 1)
- SLC16A13 (solute carrier family 16 member 13)
